NCIH1437
Homo sapiens, Harmonizome dataset DepMap CRISPR Gene Dependency

Lung Adenocarcinoma cell line (Cancer Dependency Map)

Link: https://depmap.org/portal/cell_line/ACH-000589
Set type: cell line
Association: gene-cell line associations by sensitivity of cell line to gene knockdown
Measurement: relative cell proliferation

Genes (439):
LYRM1 SDSL MFN1 TNFRSF19 SCRN1 RPH3A UNC5C OR2H2 OR5P3 DEFB116 FUBP3 RASAL1 SLC61A1 PSKH1 SMAD6 SLC5A12 MCUR1 SGO2 NLRP6 TMEM60 CLPP CYP11B2 RDH10 OXCT2 DHX34
SP9 ZNF558 TBC1D31 TCEAL9 ATXN3 CD70 CEBPB PIP5K1C MIIP WFDC10B KAZN OSCAR STX6 BEND5 FAM193B ELOA2 ZNF697 DOP1A PCDHGA1 SELENOV CLUH CACNA2D2 GPRC6A FOXN2 KRT15
ANGPTL4 SLC25A39 EML3 GPD1 PCDHGA7 HSPA1L C10orf105 MUCL3 KRT38 FAM120AOS PRAP1 MYO7B USP44 CHID1 CCL18 DEF8 OR2M3 VWA5A FOXA1 OR2G3 BPGM RNF183 DDC METTL8 SHISA9
TGIF1 TTC23L ADGRL3 SLC37A1 DMAC1 KCNK13 G3BP1 GUCA2B CDHR2 ANKRD44 COQ10B SLC52A1 UBE2L6 APLF KRT27 ECSIT GTPBP8 TUBB3 PDGFB TFAP2C CCDC77 MRPL1 GFOD2 B4GALNT2 EPHA5
SGK2 TPRN NLGN2 PSMB11 GTSF1 NFE2L2 NT5C3B TDRD5 MPHOSPH6 NUP37 LRRC3B FCN1 CARD10 NDUFA3 PCED1B ALDH16A1 DERL1 ZNF518B MT1F NFU1 SPMAP1 MMP19 TAL2 SPTA1 RASSF1
RREB1 KIF24 LBX2 DNAJC24 GPR108 PAFAH2 FAM89B CAMKK2 TWF2 AQP1 FRG2B GFM2 DOK7 KRT35 COX6A2 FOXRED1 MTIF3 SPOCK1 TOP3B ZNF2 ITPKB TMEM131 DNAAF8 KDM6B HNRNPAB
CYP26B1 BTBD6 MLH3 ASNSD1 KPNA6 PRR3 SP1 VPS35L KCNA7 MANBAL HECTD2 IL11 TACR1 OR5M9 C2orf15 UGT3A2 MACIR MAFA MND1 ANGPTL8 MPV17L2 KRT13 OR2AG1 GRSF1 SLC41A1
CD8A GALNTL5 SOCS3 HBS1L ADRA2B MRPL52 MAGOHB ZNF436 SKOR1 PGPEP1 NDUFA9 LDLRAD2 MRC1 TMEM88 XPR1 NFYA FAT4 PSPN NDUFA5 NDUFAF7 CAPN6 OR52K2 SHISAL1 ANP32D ZC3H15
MAGEB5 OR6C4 ANKRD34C HCCS NUDT10 PET117 NDUFV2 ANKRD33B WFDC2 FIBCD1 VANGL2 FDX1 UGT1A8 ADAM22 FBXO10 IBA57 RELL2 NPS EFS TRAK1 NDUFS7 ALKBH1 FIGLA PIK3C2G XPO4
NDUFAF4 RPUSD3 NPAS4 TIMMDC1 ZNF213 HECTD1 POM121 LRRC75A BAG4 PDSS1 CD63 PDSS2 MTA1 PPP2R2A ACTL7A ZNF641 IL40 HMBS PLCH2 S1PR2 NDUFA10 PDX1 MUC4 RTN4IP1 ANKRD9
CRAMP1 XIRP2 COTL1 MRPL2 ZNF727 NDUFC1 RHD ARMC9 MED25 RFC1 TGFBI PACSIN1 KAT2A SH3RF2 FCRLB SCN7A PCNT LIPH FLCN PLA2G2E NDUFA1 ADGRG3 IRF2BP2 CD6 FES
SERPINA7 NRXN1 TMEM200B TRUB2 ZNF99 SMTNL2 EIF5AL1 OR4E2 SNRPN EPB41L4A B3GNT9 SYTL1 CCDC6 ZNF236 SLC4A1 NMBR ZC3H4 CETP REXO2 MTIF2 MXI1 SMARCD1 PRR22 PRAMEF11 TADA1
NDUFAF5 SOWAHA LPAR6 IGF1R MRPL54 NDUFV1 ABTB3 CCNB2 PCDH11X HCN4 CATIP COQ5 MIPEP MAF1 SPEF2 COP1 ABCA5 PPOX UPK1A ABCC3 COX19 CDC25B PARP16 CSNK1G1 FAM171A2
PSME3 IRS2 TXNRD2 TMOD2 NFIC PARL NTHL1 PABIR1 ZNF619 CHST4 COQ7 NUTM2F FOXI2 TFAP4 C1QTNF5 CCDC89 ARAP2 IFI6 FASTKD5 MRPL22 AKAP8L C10orf120 SPRYD3 PCM1 KRTAP9-6
PHYH OR5AN1 HDGFL1 GPBP1 LYG2 ZNF444 NPTX2 ADAM8 DCTN1 DDX28 ARRDC5 MYBPH ZMYM3 SCARB2 HOXB4 COL7A1 GON4L TBC1D2B LTB4R SUFU NDUFB11 HOXD12 JUNB RBM45 MRPL44
RAPGEF3 GABRA4 OSBPL6 EXTL1 TADA2B MRPS30 ZNF680 COX10 DMP1 C1QL2 RNASE3 ANXA1 CNTD1 IGDCC4 MRPS33 INTS13 ZCCHC24 COX15 GOLGB1 UBXN11 SUN5 ALG10B PDE4A VILL DAB1
MTG1 PITRM1 NR4A2 FOXK1 TTC34 MRPS7 KAT6A SUPT20H SLC25A26 FAM117A PERP TOMM40L NDUFAF3 ISCA1 HYAL3 TRNAU1AP RNF223 CUX2 TLR4 OR10G9 FASN SPATS2 CSN3 MAP7D2 ZCCHC7
RBFA RGS6 DYNC1LI1 TMEM138 GIMAP1 FSCN2 CAB39 TBC1D25 SPATA6 UBN1 SSBP1 MRPL20 MRPS18C RPL39L
